Organism: Rattus norvegicus
Source: miEAA, miRBase Seed family mature

microRNAs (1):
- rno-miR-219a-5p

microRNA set: GAUUGUC
